Organism: Mus musculus (genes given as human orthologs)
Source: Harmonizome dataset MPO Gene-Phenotype Associations
Set type: phenotype
Association: gene-phenotype associations from phenotyping studies of knockout mice
Measurement: association by various assays depending on phenotype

Genes (59):
- SLC18A2 (solute carrier family 18 member A2)
- HOPX (HOP homeobox)
- GJA1 (gap junction protein alpha 1)
- VCL (vinculin)
- GJD3 (gap junction protein delta 3)
- NHLH1 (nescient helix-loop-helix 1)
- IGHMBP2 (immunoglobulin mu DNA binding protein 2)
- IDUA (alpha-L-iduronidase)
- NUP155 (nucleoporin 155)
- SGCD (sarcoglycan delta)
- GLA (galactosidase alpha)
- VEGFB (vascular endothelial growth factor B)
- SCN1A (sodium voltage-gated channel alpha subunit 1)
- MMP7 (matrix metallopeptidase 7)
- CACNA1G (calcium voltage-gated channel subunit alpha1 G)
- KL (klotho)
- HADHB (hydroxyacyl-CoA dehydrogenase trifunctional multienzyme complex subunit beta)
- DLL1 (delta like canonical Notch ligand 1)
- LMNA (lamin A/C)
- TBX5 (T-box transcription factor 5)
- ABCC9 (ATP binding cassette subfamily C member 9)
- ATG5 (autophagy related 5)
- KEL (Kell metallo-endopeptidase (Kell blood group))
- TBX3 (T-box transcription factor 3)
- LOC102723475 (potassium voltage-gated channel subfamily E regulatory subunit 1B)
- XIRP1 (xin actin binding repeat containing 1)
- GJA5 (gap junction protein alpha 5)
- EGFR (epidermal growth factor receptor)
- HCN3 (hyperpolarization activated cyclic nucleotide gated potassium channel 3)
- COL1A1 (collagen type I alpha 1 chain)
- SCN10A (sodium voltage-gated channel alpha subunit 10)
- KCNE3 (potassium voltage-gated channel subfamily E regulatory subunit 3)
- SMAD7 (SMAD family member 7)
- PITX2 (paired like homeodomain 2)
- SCN5A (sodium voltage-gated channel alpha subunit 5)
- KCNIP2 (potassium voltage-gated channel interacting protein 2)
- AKAP10 (A-kinase anchoring protein 10)
- DMPK (DM1 protein kinase)
- TH (tyrosine hydroxylase)
- CACNA1D (calcium voltage-gated channel subunit alpha1 D)
- EMD (emerin)
- CXADR (CXADR cell adhesion molecule)
- EYA3 (EYA transcriptional coactivator and phosphatase 3)
- DMD (dystrophin)
- NKX2-5 (NK2 homeobox 5)
- TNNT2 (troponin T2, cardiac type)
- VEGFA (vascular endothelial growth factor A)
- FOXP2 (forkhead box P2)
- EPHA3 (EPH receptor A3)
- SYNE1 (spectrin repeat containing nuclear envelope protein 1)
- IRX3 (iroquois homeobox 3)
- THRA (thyroid hormone receptor alpha)
- MYLK3 (myosin light chain kinase 3)
- MIR208A (microRNA 208a)
- KCNQ1 (potassium voltage-gated channel subfamily Q member 1)
- GAA (alpha glucosidase)
- SLC2A8 (solute carrier family 2 member 8)
- SCN3B (sodium voltage-gated channel beta subunit 3)
- ESRRG (estrogen related receptor gamma)

Gene set: abnormal heart electrocardiography waveform feature
Link: http://www.informatics.jax.org/searches/Phat.cgi?id=MP:0010508
